tRNA metabolic process
Rattus norvegicus, Gene Ontology annotations

The chemical reactions and pathways involving tRNA, transfer RNA, a class of relatively small RNA molecules responsible for mediating the insertion of amino acids into the sequence of nascent polypeptide chains during protein synthesis. Transfer RNA is characterized by the presence of many unusual minor bases, the function of which has not been completely established.

Identifier: GO:0006399
Synonyms: tRNA metabolism
Parent terms: is a RNA metabolic process
Child terms with annotated genes: tRNA processing (125); tRNA transcription (6); tRNA decay (9); tRNA aminoacylation (48); aminoacyl-tRNA metabolism involved in translational fidelity (13)
Aspect: biological process
Evidence codes: IEA electronic annotation; ISO sequence orthology

Genes annotated directly (4):
- Dalrd3 (DALR anticodon binding domain containing 3): involved in, IEA
- Dtd1 (D-aminoacyl-tRNA deacylase 1): involved in, IEA
- Mettl2a (methyltransferase 2A, tRNA N3-cytidine): involved in, ISO
- Rars2 (arginyl-tRNA synthetase 2, mitochondrial): involved in, IEA

Further genes annotated to more specific terms (181):
AABR07005588.1, Aars1, Aars2, Aarsd1, Adat1, Adat3, Alkbh1, Alkbh8, Ankrd16, Bcdin3d, Cars1, Cars2, Cdk5rap1, Cdkal1, Clp1, Ctu1, Ctu2, Dars1, Dars2, Ddx1, Dtd2, Dtwd1, Dtwd2, Dus1l, Dus2,
Dus3l, Dus4l, Ears2l1, Elac1, Elac2, Elp1, Elp2, Elp3, Elp4, Elp5, Elp6, ENSRNOG00000064147, Eprs1, Exosc10, Exosc2, Exosc3, Exosc8, Exosc9, Fars2, Farsa, Farsb, Ftsj1, Gars1, Gatb, Gatc,
Gga2, Gtpbp3, Hars1, Hars2, Hsd17b10, Iars1, Iars2, Kars1, Kti12, Lars1, Lars2, Lcmt2, LOC100911093, Lrrc47, Mars1, Mars2, Mettl1, Mettl6, Mettl8, Mocs3, Mpst, Mtfmt, Mto1, Nars1, Nars2,
Nat10, Nsun2, Nsun3, Nsun6, Osgep, Osgepl1, Pars2, Polr2e, Polr2f, Polr2l, Polr2sl1, Polr3a, Polr3d, Pop1, Pop4, Pop5, Pop7, Prorp, Prorsd1, Ptcd1, Pus1, Pus10, Pus3, Pus7, Pusl1,
Pyroxd1, Qars1, Qng1, Qrsl1, Qtgal, Qtman, Qtrt1, Qtrt2, Rars1, RNaseP_nuc, Rpp14, Rpp21, Rpp25, Rpp30, Rpp38, Rpp40, Rpph1, Rpusd1, Rpusd2, Rpusd4, Rtcb, Rtraf, Sars1, Sars2, Sepsecs,
Slc35f2, Slfn9, Ssb, Ssbl1, Syce2, Tarbp1, Tars1, Tars2, Tars3, Thada, Thg1l, Thumpd1, Thumpd3, Tprkb, Trdmt1, Trit1, Trmo, Trmt1, Trmt10a, Trmt10b, Trmt10c, Trmt112, Trmt13, Trmt1l, Trmt44,
Trmt5, Trmt6, Trmt61a, Trmt9b, Trmu, Trnt1, Trpt1, Trub1, Trub2, Tsen15, Tsen2, Tsen34, Tsen54, Tslig2, Tyw1, Tyw2, Tyw3, Tyw5, Urm1, Vars1, Vars2, Wars1, Wars2, Wdr4, Wdr6,
Yars1, Yars2, Yrdc, Zbtb8os, Zcchc7, Zmat2
